Organism: Homo sapiens
Source: Harmonizome dataset HMDB Metabolites of Enzymes
Set type: metabolite
Association: protein-metabolite associations by manual literature curation
Measurement: association by literature curation

Genes (39):
- CD1D (CD1d molecule)
- GLTP (glycolipid transfer protein)
- PLEKHA8 (pleckstrin homology domain containing A8)
- GLTPD2 (glycolipid transfer protein domain containing 2)
- PIGY (phosphatidylinositol glycan anchor biosynthesis class Y)
- PLEKHA8P1 (pleckstrin homology domain containing A8 pseudogene 1)
- CPTP (ceramide-1-phosphate transfer protein)
- PIGT (phosphatidylinositol glycan anchor biosynthesis class T)
- PIGM (phosphatidylinositol glycan anchor biosynthesis class M)
- PIGG (phosphatidylinositol glycan anchor biosynthesis class G (EMM blood group))
- PIGP (phosphatidylinositol glycan anchor biosynthesis class P)
- PIGC (phosphatidylinositol glycan anchor biosynthesis class C)
- PIGZ (phosphatidylinositol glycan anchor biosynthesis class Z (Gwada blood group))
- PIGF (phosphatidylinositol glycan anchor biosynthesis class F)
- B3GALT5 (beta-1,3-galactosyltransferase 5)
- PIGS (phosphatidylinositol glycan anchor biosynthesis class S)
- CD1A (CD1a molecule)
- GBGT1 (globoside alpha-1,3-N-acetylgalactosaminyltransferase 1 (FORS blood group))
- PIGN (phosphatidylinositol glycan anchor biosynthesis class N)
- PIGH (phosphatidylinositol glycan anchor biosynthesis class H)
- CD1C (CD1c molecule)
- GM2A (ganglioside GM2 activator)
- PIGB (phosphatidylinositol glycan anchor biosynthesis class B)
- PIGV (phosphatidylinositol glycan anchor biosynthesis class V)
- PIGX (phosphatidylinositol glycan anchor biosynthesis class X)
- CD1E (CD1e molecule)
- PIGA (phosphatidylinositol glycan anchor biosynthesis class A)
- PIGK (phosphatidylinositol glycan anchor biosynthesis class K)
- PIGO (phosphatidylinositol glycan anchor biosynthesis class O)
- LBP (lipopolysaccharide binding protein)
- GBA2 (glucosylceramidase beta 2)
- B3GNT5 (UDP-GlcNAc:betaGal beta-1,3-N-acetylglucosaminyltransferase 5)
- PIGU (phosphatidylinositol glycan anchor biosynthesis class U)
- PIGQ (phosphatidylinositol glycan anchor biosynthesis class Q)
- PIGW (phosphatidylinositol glycan anchor biosynthesis class W)
- PIGL (phosphatidylinositol glycan anchor biosynthesis class L)
- GPAA1 (glycosylphosphatidylinositol anchor attachment 1)
- NPC2 (NPC intracellular cholesterol transporter 2)
- CD1B (CD1b molecule)

Gene set: Ganglioside GD2 (d18:1/26:1(15Z))
Link: http://www.hmdb.ca/metabolites/HMDB04930
